Hypertrophy model
Homo sapiens, Harmonizome dataset WikiPathways Pathways 2024

Link: https://www.wikipathways.org/pathways/WP516.html
Set type: pathway
Association: protein-pathway associations from curated pathways
Measurement: association by literature curation

Genes (20):
ATF3, IL1R1, CCN1, NR4A3, EIF4E, ADAM10, IFNG, WDR1, MYOG, DUSP14, ZEB1, IL1A, IL18, JUND, VEGFA, EIF4EBP1, ANKRD1, IFRD1, MSTN, HBEGF
